Gene set: PMC2391069__F1
Species: Homo sapiens
Database: Harmonizome dataset PFOCR Pathway Figure Associations 2023
Description: Overindulgence and metabolic syndrome: is FoxO1 a missing link? (Pathway Figure Optical Character Recognition, )
Study: PMC2391069
Link: https://pfocr.wikipathways.org/figures/PMC2391069__F1.html
Set type: pathway

Genes (7):
- APOB (apolipoprotein B)
- DGAT1 (diacylglycerol O-acyltransferase 1)
- DGAT2 (diacylglycerol O-acyltransferase 2)
- FOXO1 (forkhead box O1)
- PDK1 (pyruvate dehydrogenase kinase 1)
- PDK2 (pyruvate dehydrogenase kinase 2)
- TG (thyroglobulin)
